Organism: Homo sapiens
Source: Harmonizome dataset DISEASES Text-mining Gene-Disease Association Evidence Scores
Set type: disease
Association: gene-disease associations from automated text-mining of biomedical literature
Measurement: association by text-mining

Genes (35):
- MRAP (melanocortin 2 receptor accessory protein)
- PHB2 (prohibitin 2)
- TNMD (tenomodulin)
- DMP1 (dentin matrix acidic phosphoprotein 1)
- CNMD (chondromodulin)
- PHEX (phosphate regulating endopeptidase X-linked)
- ACAN (aggrecan)
- CRP (C-reactive protein)
- ACR (acrosin)
- COL6A1 (collagen type VI alpha 1 chain)
- FGF23 (fibroblast growth factor 23)
- TNXB (tenascin XB)
- TNXA (tenascin XA (pseudogene))
- HLA-B (major histocompatibility complex, class I, B)
- THBS2 (thrombospondin 2)
- WDR11 (WD repeat domain 11)
- FMOD (fibromodulin)
- ASPN (asporin)
- DSE (dermatan sulfate epimerase)
- DYNLT1 (dynein light chain Tctex-type 1)
- WNT10A (Wnt family member 10A)
- HLA-A (major histocompatibility complex, class I, A)
- EMP1 (epithelial membrane protein 1)
- HLA-C (major histocompatibility complex, class I, C)
- PNP (purine nucleoside phosphorylase)
- WIPF2 (WAS/WASL interacting protein family member 2)
- ADAMTS5 (ADAM metallopeptidase with thrombospondin type 1 motif 5)
- PRG4 (proteoglycan 4)
- CD83 (CD83 molecule)
- TNFRSF1B (TNF receptor superfamily member 1B)
- LUM (lumican)
- AMD1 (adenosylmethionine decarboxylase 1)
- NDUFA5 (NADH:ubiquinone oxidoreductase subunit A5)
- VCAN (versican)
- BGN (biglycan)

Set: enthesopathy
